# thiamine transport (GO:0015888)

Organism: Mus musculus
Source: miEAA, GO Annotations indirect mature

microRNAs (10):
mmu-miR-136-5p, mmu-miR-17-5p, mmu-miR-1843b-3p, mmu-miR-190a-5p, mmu-miR-19b-3p, mmu-miR-26a-5p, mmu-miR-301b-3p, mmu-miR-362-5p, mmu-miR-5101, mmu-miR-758-3p
